# KMO

Organism: Homo sapiens
Source: miEAA, NPInter mature

microRNAs (32):
- hsa-miR-106a-3p
- hsa-miR-1182
- hsa-miR-1305
- hsa-miR-1324
- hsa-miR-135a-5p
- hsa-miR-135b-3p
- hsa-miR-142-3p
- hsa-miR-17-3p
- hsa-miR-1972
- hsa-miR-198
- hsa-miR-203a-3p
- hsa-miR-20a-3p
- hsa-miR-223-3p
- hsa-miR-302a-3p
- hsa-miR-302b-3p
- hsa-miR-302c-3p
- hsa-miR-302d-3p
- hsa-miR-302f
- hsa-miR-3164
- hsa-miR-373-3p
- hsa-miR-448
- hsa-miR-548a-5p
- hsa-miR-548b-3p
- hsa-miR-548c-3p
- hsa-miR-548d-3p
- hsa-miR-548h-5p
- hsa-miR-548i
- hsa-miR-548j-5p
- hsa-miR-548k
- hsa-miR-548t-5p
- hsa-miR-548w
- hsa-miR-559
